microRNA set: GO0001671 atpase activator activity
Species: Mus musculus
Database: miEAA, miRWalk GO mature

microRNAs (4):
mmu-miR-324-3p, mmu-miR-340-5p, mmu-miR-362-5p, mmu-miR-7b-5p
